Organism: Homo sapiens
Source: Enrichr library HuBMAP ASCT plus B augmented w RNAseq Coexpression
Set type: marker genes of a cell type
Resource: https://hubmapconsortium.github.io/ccf-asct-reporter/

Genes (77):
- ACOT11 (acyl-CoA thioesterase 11)
- ACSM2A (acyl-CoA synthetase medium chain family member 2A)
- ADAM32 (ADAM metallopeptidase domain 32)
- ADAMTSL3 (ADAMTS like 3)
- ADGRF1 (adhesion G protein-coupled receptor F1)
- AKR1B15 (aldo-keto reductase family 1 member B15)
- APOL4 (apolipoprotein L4)
- AQP2 (aquaporin 2)
- BSND (barttin CLCNK type accessory subunit beta)
- C4orf36 (chromosome 4 open reading frame 36)
- CCDC122 (coiled-coil domain containing 122)
- CCDC125 (coiled-coil domain containing 125)
- CCDC30 (coiled-coil domain containing 30)
- CFAP107 (cilia and flagella associated protein 107)
- CFAP221 (cilia and flagella associated protein 221)
- CFAP54 (cilia and flagella associated protein 54)
- CFAP69 (cilia and flagella associated protein 69)
- CFAP74 (cilia and flagella associated protein 74)
- EFCAB12 (EF-hand calcium binding domain 12)
- EFCAB3 (EF-hand calcium binding domain 3)
- EFCAB6 (EF-hand calcium binding domain 6)
- EPPIN (epididymal peptidase inhibitor)
- ERVW-1 (endogenous retrovirus group W member 1, envelope)
- FAM186A (family with sequence similarity 186 member A)
- FAM228B (family with sequence similarity 228 member B)
- FBXO15 (F-box protein 15)
- FER1L5 (fer-1 like family member 5)
- FRK (fyn related Src family tyrosine kinase)
- GADL1 (GAD like acidic amino acid decarboxylase 1)
- GALR1 (galanin receptor 1)
- GDPGP1 (GDP-D-glucose phosphorylase 1)
- GTF2IP7 (general transcription factor IIi pseudogene 7)
- HLA-V (major histocompatibility complex, class I, V (pseudogene))
- HNRNPA1P54 (heterogeneous nuclear ribonucleoprotein A1 pseudogene 54)
- HTN1 (histatin 1)
- HYKK (hydroxylysine kinase)
- IQCF3 (IQ motif containing F3)
- KIAA1328 (KIAA1328)
- KIAA2012 (KIAA2012)
- KIF6 (kinesin family member 6)
- KIR3DX1 (killer cell immunoglobulin like receptor, three Ig domains X1 (pseudogene))
- LDHAL6CP (lactate dehydrogenase A like 6C, pseudogene)
- LRRC74B (leucine rich repeat containing 74B)
- MIPOL1 (mirror-image polydactyly 1)
- MYLK3 (myosin light chain kinase 3)
- NEK5 (NIMA related kinase 5)
- NPAP1 (nuclear pore associated protein 1)
- NPFFR1 (neuropeptide FF receptor 1)
- NXNL2 (nucleoredoxin like 2)
- OLA1P3 (OLA1 pseudogene 3)
- OPRM1 (opioid receptor mu 1)
- OR7D2 (olfactory receptor family 7 subfamily D member 2)
- PATE4 (prostate and testis expressed 4)
- PCDHB1 (protocadherin beta 1)
- PDE6A (phosphodiesterase 6A)
- PLEKHD1 (pleckstrin homology and coiled-coil domain containing D1)
- POU5F2 (POU domain class 5, transcription factor 2)
- PPIAL4G (peptidylprolyl isomerase A like 4G)
- PRDM7 (PR/SET domain 7)
- REXO1L1P (REXO1 like 1, pseudogene)
- SAG (S-antigen visual arrestin)
- SLC14A2 (solute carrier family 14 member 2)
- SLC9A4 (solute carrier family 9 member A4)
- SPATA6L (spermatogenesis associated 6 like)
- SULT1C5P (sulfotransferase family 1C member 5, pseudogene)
- TEX9 (testis expressed 9)
- TMC2 (transmembrane channel like 2)
- TMEM212 (transmembrane protein 212)
- TMEM213 (transmembrane protein 213)
- TRAPPC3L (trafficking protein particle complex subunit 3L)
- TTC34 (tetratricopeptide repeat domain 34)
- UMOD (uromodulin)
- WDPCP (WD repeat containing planar cell polarity effector)
- ZC3H11D (zinc finger CCCH-type containing 11D)
- ZNF19 (zinc finger protein 19)
- ZNF26 (zinc finger protein 26)
- ZNF670-ZNF695 (ZNF670-ZNF695 readthrough (NMD candidate))

Gene list: Inner Medullary Collecting Duct Cell (id:343)
